# SU5402

Organism: Homo sapiens
Source: Probes & Drugs

Targets (4):
- FGFR1 (fibroblast growth factor receptor 1): biochemical pActivity 7.52
- KDR (kinase insert domain receptor): biochemical pActivity 7.7
- PDGFRB (platelet derived growth factor receptor beta): biochemical pActivity 6.29
- SRC (SRC proto-oncogene, non-receptor tyrosine kinase): biochemical pActivity 4.97
